RP1-59D14.1
Homo sapiens, miEAA, NPInter mature

microRNAs (16):
- hsa-miR-106a-3p
- hsa-miR-1306-3p
- hsa-miR-378a-5p
- hsa-miR-378b
- hsa-miR-378c
- hsa-miR-378d
- hsa-miR-378e
- hsa-miR-378f
- hsa-miR-378h
- hsa-miR-378i
- hsa-miR-422a
- hsa-miR-452-3p
- hsa-miR-4676-3p
- hsa-miR-532-3p
- hsa-miR-613
- hsa-miR-892c-3p
